Organism: Danio rerio
Source: FishEnrichr library GO Biological Process GeneRIF Predicted zscore
Set type: genes predicted for the term from their co-expression with genes already linked to it

Genes (123):
zbtb16a, fgfr1a, mmp15b, lbx2, jag1b, eng, rock2a, smo, mmp14a, frem3, kdr, kitlga, cavin1b, inppl1a, greb1, grhl1, fgfr2, boc, sdc2, yap1, col4a5, gli2b, hapln1a, cav1, wnt5b,
fzd2, igf2b, dlx3b, hspg2, slit3, plxnb2a.1, ctsk, ltbp3, lamb1a, gli1, tfap2c, mmp14b, pdgfra, tbx20, il6st, itga8, sox9a, lrp5, scube3, tgfb1a, col12a1b, notch1b, fn1a, notch3, frem1b,
wnt3a, kremen1, efemp2a, tp63, vclb, foxc1a, kdm6ba, igf2bp1, runx1, piezo1, kank3, sfrp2, itgb1a, sulf1, col4a6, ccdc80, foxc1b, myh9a, plod1a, meis1b, lum, quob, smad1, adgrg6, mmp15a,
gpc4, mmp2, col1a1b, col18a1a, akt2, fzd7a, net1, tgfb3, cdon, myo18ab, lama1, cd2ap, tie1, prdm5, ism1, gli2a, macf1a, cdh2, pard6gb, myh10, prpf8, cdh5, adgra2, vgll4b, col2a1b,
hmcn2, amotl2a, wls, erbb2, creb3l2, ephb4b, pdgfrb, gna12a, vwa2, dusp6, jupa, myo1ea, jam3b, cad, col1a1a, wwtr1, myo1cb, fermt2, krt8, heg1, col12a1a, ephb4a, kdrl

Set: atrioventricular valve morphogenesis (GO:0003181)
